Organism: Caenorhabditis elegans
Source: Alliance of Genome Resources disease annotations
Evidence codes: IEA electronic annotation

Associated genes (1):
- cox-16 (Cytochrome c oxidase assembly protein COX16 homolog, mitochondrial): implicated via orthology, IEA based on COX16 (Hsa)

Disease: mitochondrial complex IV deficiency nuclear type 22
A COX deficiency, benign infantile mitochondrial myopathy that has material basis in homozygous mutation in the COX16 gene on chromosome 14q24.2.
Identifier: DOID:0070507
Synonyms: MC4DN22
Parent terms: is a autosomal recessive disease; is a COX deficiency, benign infantile mitochondrial myopathy
